PMC6095456 F1
Homo sapiens, Enrichr library PFOCR Pathways 2023

Study: PMC6095456
Set type: genes read from a pathway figure of a published paper
Resource: https://pfocr.wikipathways.org/

Genes (13):
- AKT1 (AKT serine/threonine kinase 1)
- AKT2 (AKT serine/threonine kinase 2)
- FOXO1 (forkhead box O1)
- MLST8 (MTOR associated protein MLST8)
- MTOR (mechanistic target of rapamycin kinase)
- PDPK1 (3-phosphoinositide dependent protein kinase 1)
- PTEN (phosphatase and tensin homolog)
- RAB8A (RAB8A, member RAS oncogene family)
- RHEB (Ras homolog, mTORC1 binding)
- RICTOR (RPTOR independent companion of MTOR complex 2)
- SGK1 (serum/glucocorticoid regulated kinase 1)
- TSC1 (TSC complex subunit 1)
- TSC2 (TSC complex subunit 2)
